metalloendopeptidase activity (GO:0004222)
Rattus norvegicus, miEAA, GO Annotations indirect mature

microRNAs (8):
rno-miR-125a-5p, rno-miR-132-3p, rno-miR-190a-5p, rno-miR-27b-3p, rno-miR-290, rno-miR-29b-3p, rno-miR-338-3p, rno-miR-664-3p
